Organism: Homo sapiens
Source: ChEA3 tissue library, urinary
Content: genes co-expressed with the factor in samples of this tissue

Co-expressed genes (300):
ADAMTS10, ROR2, BOC, DLG4, PLEKHG2, SMARCD3, ZNF423, PKDCC, SYNGAP1, TEAD2, RTL5, NR2F1, GPR173, GLI1, SHC2, SAMD11, FBN3, GABBR1, B4GALNT4, ADGRL1, SMO, COL26A1, DTX3, LRRC4B, MATCAP1,
BRSK1, TSPOAP1, MEIS1, MAGED4B, EVL, PRRT2, PTOV1, DCHS1, IL11RA, EFS, TTC28, AKAP8L, SSBP3, SOBP, TSC2, SIX5, SCARF2, NAB2, HIC1, ADGRA2, EBF4, HOXC4, PCDHGC3, MEX3A, AC009336.19,
GDNF, ARHGAP33, HOXD10, JUND, CNTFR, NPIPA1, MFAP2, SSBP4, HOXD11, ZNF516, DMPK, ZBTB46, WDR86, RP11-1212A22.4, BAHCC1, GIGYF1, NLGN2, MDK, KCNH2, C20orf96, CROCC, MEIS3, PCED1A, SLC26A10P, ERF,
COL2A1, NCAM1, ITGA8, TBKBP1, CLIP3, PACS2, ADAMTS13, PTK7, EMILIN1, SCNN1D, EFNB3, HOXC5, SEMA6C, ST8SIA2, HOXC6, APBB3, AC138969.4, SLIT1, AGER, COL13A1, HOXD9, SEMA4C, PLPPR3, PLCG1, ATAT1,
UNC5C, PCBP4, IFT140, SEPTIN5, EMID1, TGIF2, SRF, FBXL7, PIANP, SLC22A17, PTMS, HOXD4, KDM2B, COL11A2, REC8, IP6K2, HOXA5, FGD1, CACNA1G, ZSCAN18, MEIS2, CRTC1, NPAS4, ADAMTS7, CDH20,
RNF122, FAM193B, NYNRIN, AUTS2, PAX2, FAM171A2, NCKAP5L, CACNA1H, MIB2, ZNF362, RRP7BP, UNK, TSPYL2, PABPN1, FOXC2, HEXD, LUC7L, CEP164, DPP6, FGF17, ATN1, UNC5B, WDR6, COL9A1, UNCX,
MYO15B, PKD1, CDH24, CCDC154, ZSCAN1, ZMYM3, CCDC8, ISYNA1, KCNN1, SPSB4, LRP4, USP42, KLHL22, IL17RD, CES5AP1, MMP23B, CD248, PHF1, HOXC10, GLI2, CPXM1, GFRA2, COL6A2, LRCH4, COL9A2,
WASF3, ANO8, ARHGEF40, LYPD1, ATXN7L2, CASP9, COL9A3, CENPT, WASH2P, LCAT, WT1, KNDC1, NXF1, C2CD4C, RARA, RCOR2, AFF3, PRSS50, PBX2, EYA1, PCOLCE, ARID5A, ADAM33, INPPL1, NEO1,
YJU2B, SNRNP70, NR2F2, TRIM45, NISCH, GPC3, DNMT3A, GNB3, PLA2G4B, DPYSL4, SELENOV, DACT1, CLASRP, TCF7L1, SCX, GAS1, MXRA8, MAN2C1, ECEL1, TRIL, COL6A1, PI4KAP2, CACHD1, GPSM1, HEPH,
CCDC74B, PLEKHA4, MPPED1, SIN3B, LRFN5, PIP4K2B, SLC32A1, CPAMD8, SPPL2B, HOXB5, FAM156B, BRAT1, SEPTIN6, ZNF251, H1-10, LAG3, PCDHB15, GTF2IRD2B, BMPER, EGFL8, IQCN, UBALD1, ULK1, ATG4B, ZNF517,
ZNF135, SIX2, PNMA8B, CCDC88C, PLEKHG4B, NREP, NPIPP1, RFX1, DISP3, SHD, CNTROB, CDK5RAP3, OSBPL5, KCNAB3, DPP10, ITM2C, CUL7, ACAP3, RAB34, CDK10, TRO, CACNB3, ISLR, KLHL14, NNAT,
CRIPTOP7, H2BW2, ADGRG2, FAIM2, ST6GALNAC4P1, SPTB, EMILIN3, AC108448.2, CHKB, IGDCC3, ADAMTS15, SGSM3, CCDC102A, DGKK, LENG8, MAMDC4, TMEM240, GOLGA2P7, DDAH2, LTBP3, WASH3P, EHMT2, OLFML3, ROBO2, LMBR1L

Transcription factor: NFATC4 (nuclear factor of activated T cells 4)
